Organism: Canis lupus familiaris
Source: Gene Ontology annotations
Aspect: biological process
Evidence codes: IBA biological aspect of ancestor; IEA electronic annotation; ISS sequence or structural similarity

Genes annotated directly (2):
- AURKA (aurora kinase A): involved in, IEA; IBA
- CCDC66 (coiled-coil domain containing 66): involved in, IEA; ISS

Genes annotated directly: involved in, IEA (25):
NDC80, TACC1, KIF7, PLK2, NUDC, TACC3, CEP126, KIF22, FAM110A, TACC2, ILK, KIF27, PLK5, TBCE, EFHC1, SPC25, KIF21A, EML1, KIF21B, PTPA, CFAP100, CENPE, MAP1S, DLGAP5, KIF12

Genes annotated directly: involved in, IBA (14):
A0A8I3NQY1 A0A8I3S0P8 AFMID AURKB AURKC BIRC5 CEP57 CKAP5 DYNC1H1 LOC100684434 LOC119867156 TUBG1 TUBG2 WDR62

Genes annotated directly: involved in, IBA; IEA (8):
NUF2 PCNT CENPH DCTN6 KIF4A PLK1 STIL PLK3

Further genes annotated to more specific terms (36):
KIF20A, KIF20B, ARHGEF10, PRICKLE1, PIBF1, MAP9, PRC1, KIF3B, SMC3, AFG2B, KIF11, LOC100687713, MZT1, CLASP1, SMC1A, SPICE1, ZNF207, RACGAP1, ABRAXAS2, SEH1L, ABRAXAS1, STAG2, VCP, CCDC61, KIFC1,
CLASP2, WRAP73, MAP10, UHRF1, SPAST, RAB11A, MISP, CHEK2, AAAS, TPX2, KIF23

GO term: mitotic spindle organization
A process that is carried out at the cellular level which results in the assembly, arrangement of constituent parts, or disassembly of the microtubule spindle during a mitotic cell cycle.
Identifier: GO:0007052
Synonyms: mitotic spindle organisation; spindle organization and biogenesis during mitosis
Parent terms: is a spindle organization; is a microtubule cytoskeleton organization involved in mitosis
Child terms with annotated genes: mitotic spindle elongation (5); mitotic spindle disassembly (3); mitotic spindle assembly (35)
